Organism: Homo sapiens
Source: ChEA3 tissue library, other lower GI
Content: genes co-expressed with the factor in samples of this tissue

Co-expressed genes (300):
KLRD1, ATXN3, CCDC122, CFAP69, ZNF562, BAZ2B, ZNF333, LHFPL5, POU5F2, HELB, INTU, SHPRH, ADAM32, NOPCHAP1, TEX9, FBXO15, EFHC1, BDP1, CCDC125, CCDC30, MYLK3, THADA, CLN5, ERVW-1, CCDC169,
SPICE1, BPTF, AC008072.1, SLFN12L, CYP46A1, INTS6, CTD-2554C21.2, ZNF670-ZNF695, TMC2, SERPINA10, SPATA6L, TIGD1, XRCC2, TRAPPC3L, AP002962.1, PLEKHA5, SHOC1, AP000769.1, ODF2L, CFLAR, HOOK3, BOD1L1, KCNV1, KYNU, RP11-484L7.2,
TFPI, RP11-749H20.3, CHD2, FGF13, ZNF26, SON, ZNF121, GADL1, TTC7B, MMS22L, EFCAB6, SPTLC3, ZBTB20, SRD5A1, ZNF480, CCDC171, CYB5R4, IQCF3, NBPF19, AL023806.1, ZNF37A, FCRL5, AGO3, WHAMMP3, USP8,
RP11-453N18.1, LCLAT1, TPH2, VPS13C, KCNB1, DYNAP, ESYT3, RNF138P1, MDM4, CPLANE1, RDH16, RP11-631M21.7, DELEC1, TRPS1, RP11-474L11.5, CRLF3, KMT2C, RP11-455G16.1, SFXN2, TECRL, RPAP2, GOLGB1, HERC4, SMG1, ZNF280D,
RP11-315D13.1, RP11-775J23.2, ANKRD36, RP11-124L9.2, B4GALNT2, DNAH7, SNRPGP18, DDX18P5, ZNF445, RP11-157K17.5, UNC80, SZT2, PGBD2, GOLGA2P5, MYO9A, TUT7, KIAA0825, CFL1P1, STK33, HNRNPA1P54, AC000367.1, RP4-620E11.4, RP1-37M3.8, ZNF292, SMAD2,
IGFL4, BTLA, RP11-39E3.5, RP11-176H8.1, SCART1, HMGB3P9, MBD5, TAS2R30, RP11-437B10.1, NXNL2, TMEM14EP, PSMD10P1, TTC17, PCM1, FAM228B, RUFY3, TEX35, PRDX3P4, RP11-182I10.2, PREX2, ZNF264, MESTP1, RP11-1264N5.1, ALPK1, RP11-393I2.2,
CCDC144BP, COA1, PATJ, MARK2P8, DDHD1, RP11-402L5.2, RP11-274B21.1, NFX1, RP11-317B17.4, WFDC12, WTIP, TAS2R3, TPRXL, AP004289.1, RP11-631M6.3, RP11-274J7.3, CHD6, TAS2R64P, SACK1A, RP11-767N6.2, KDM5A, ZNF493, RP11-95I19.2, ANKRD36C, AC159540.14,
SFT2D2, UTRN, PPFIBP1, SYNE2, MTAP, CTD-2540L5.9, DNAH14, ZNF442, MGA, PDHA1P1, OSTCP8, ZNF431, RP4-591B8.2, ZSCAN30, HTRA4, MARK3, AC006994.1, ZDHHC15, CHCHD4P5, NECTIN4-AS1, MTRNR2L1, S100PBP, SECISBP2, AL138479.3, ZNF268,
RP11-75A9.3, CAPS2, NSD3, STK3, CTD-2381F24.1, RP11-15J10.8, MPV17L, AC002400.1, CPN2, RALGAPA1, RP11-351O1.4, CCDC144A, RESF1, RBM39, ITK, SCAF11, ZNF675, GPR18, AC096921.2, ARIH1, DOCK7, RP11-86K22.1, UGGT2, PHB1P2, USP17L7,
ZBTB37, TTLL5, ZNF347, VPS13B, ATR, PAXIP1, LINC02898, ZNF782, AC002543.2, ZC3H11D, MEGF11, TET2, RLIMP1, LINS1, RP11-95J11.1, PTPN20, GGNBP1, SCN1A, RP11-539G18.1, SETP10, AKR1B15, PRDM7, PUS7L, WFDC11, RPS4XP5,
MECOM, TAS2R13, HSPE1P11, GCSAML, TOGARAM2, DDX18P1, GTF2F2P1, RP11-9J18.1, ATM, QTRT2, PPP1R9A, SMG1P3, UBR5, ZNF667, RPL13P4, BNIP3P10, PHF14, WDFY3, CCDC90B, TBC1D32, PCDHGA8, MAP1LC3BP1, KMT2E, ZNF780A, B3GALNT2,
CYB5R5, DYNC2H1, EYS, RP11-680L20.1, RP11-809N8.6, PRRC2C, RP11-1029M24.4, HSPA8P4, RP11-329J18.4, RALGAPA1P1, NOTCH2NLA, PHF20L1, RP11-182I10.1, GALR1, RAD51AP1P1, RPL36AP41, B3GAT1, ZNF621, NANOGP5, RAB11FIP1P1, FRK, NDUFA3P2, EXPH5, RP11-52I18.1, PNPLA5

Transcription factor: ZNF471 (zinc finger protein 471)
